# BAP1

Organism: Homo sapiens
Source: miEAA, miRTarBase mature

microRNAs (33):
hsa-miR-200a-3p, hsa-miR-31-5p, hsa-miR-2861, hsa-miR-3675-5p, hsa-miR-1227-5p, hsa-miR-525-5p, hsa-miR-7974, hsa-miR-6845-5p, hsa-miR-200b-3p, hsa-miR-3147, hsa-miR-877-3p, hsa-miR-4260, hsa-miR-378g, hsa-miR-6762-5p, hsa-miR-939-3p, hsa-miR-520a-5p, hsa-miR-185-3p, hsa-miR-429, hsa-miR-15a-3p, hsa-miR-1229-3p, hsa-miR-141-3p, hsa-miR-93-3p, hsa-miR-3187-3p, hsa-miR-4437, hsa-miR-4489,
hsa-miR-661, hsa-miR-4674, hsa-miR-218-5p, hsa-miR-4283, hsa-miR-4425, hsa-miR-200c-3p, hsa-miR-128-1-5p, hsa-miR-128-2-5p
